detection of cold stimulus involved in thermoception (GO:0120169)
Homo sapiens, miEAA, GO Annotations indirect mature

microRNAs (24):
hsa-miR-6728-5p, hsa-miR-1303, hsa-miR-6751-5p, hsa-miR-3201, hsa-miR-887-5p, hsa-miR-769-3p, hsa-miR-6513-5p, hsa-miR-6842-5p, hsa-miR-450a-1-3p, hsa-miR-3123, hsa-miR-4791, hsa-miR-5089-5p, hsa-miR-3675-5p, hsa-miR-3925-5p, hsa-miR-3913-5p, hsa-miR-6890-5p, hsa-miR-5002-5p, hsa-miR-3122, hsa-miR-6803-5p, hsa-miR-6835-5p, hsa-miR-6752-5p, hsa-miR-7110-5p, hsa-miR-26b-5p, hsa-miR-450b-3p
